protein lipidation (GO:0006497)
Caenorhabditis elegans, WormEnrichr library GO Biological Process 2018

Set type: genes annotated to a Gene Ontology biological process

Genes (27):
pigb-1, pigv-1, pigw-1, lgg-3, F36H9.5, pigo-1, dpm-1, atg-7, dpm-3, C14B9.3, mom-1, epg-6, atg-4.1, ZK185.4, pgap-3, atg-18, ZK792.7, bus-24, F49E12.12, Y38F1A.8, mppe-1, atg-5, T23B12.5, pigg-1, pgap-2,
piga-1, pign-1
